MAPK11 human kinase ARCHS4 coexpression
Homo sapiens, Enrichr library ARCHS4 Kinases Coexp

Set type: genes whose expression correlates most with the named gene across public RNA-seq samples
Resource: http://amp.pharm.mssm.edu/archs4

Genes (299):
TLE5, ABCA2, GRIN1, TUBB4A, B3GAT1, ATP13A2, CAMTA2, ASPHD1, SLC17A7, MAPK8IP2, MAPRE3, SYP, GIT1, SH3GLB2, PNMA8B, GPR162, BCL2L2, CRTC1, CLSTN3, GDF1, PTPA, CIC, GRIN2C, CABP1, SLC6A7,
RALGDS, MAPT, CEND1, MAP1A, B4GAT1, RHOBTB2, ABR, PTGDS, MAPK8IP3, PRRT1, PAQR6, SEPTIN3, NRXN2, STMN3, HNRNPUL2, EPB41L1, DNAJB2, PALM, MT-ND3, DIRAS2, KCNJ9, RIMS4, NXPH3, APP, HAPLN4,
ATP2B3, IQSEC2, DAB2IP, ENC1, MAP7D1, RNF187, KCNQ2, RAB11FIP3, PDZD4, AIFM3, DIRAS1, MAP3K10, SMIM10L2A, PPP2R5B, NPDC1, NCDN, TMEM151A, NLGN2, EVI5L, BTBD2, AGAP3, ARNT2, SCAMP5, PPP1R12C, PIP4K2B,
REEP2, SPTBN4, CADM4, GAS7, YWHAH, SPRYD3, ABHD8, KIF1A, THRA, CCK, NPTXR, NDRG4, MGAT3, ATP1A3, ARHGEF4, FBXO41, SBF1, GABRD, CPLX2, ADGRB2, PACSIN1, FAM163B, BRSK2, CAMKK2, CDH22,
RAP1GAP, SREBF2, STXBP1, SNRNP70, MEGF8, APLP1, HCN2, NRGN, MTCH1, FSCN1, ARHGEF25, CDK5R2, DYNLL2, ANKRD24, KIF3C, IGSF8, SNCB, HPCAL4, DUSP8, ADD1, LGI3, ARHGDIG, PIANP, RAB6B, ADGRL1,
PLEKHM2, PPP2R2C, LRTM2, PPP3R1, PPFIA3, LYNX1, DCTN1, ARHGAP33, KCNJ4, CAMK2A, SPTBN2, MINK1, DGKZ, PKD1, PTOV1, FAM131B, CERS1, NGEF, UNC13A, TPPP, SYN1, PACS2, PPP1R9B, DKK3, SEPTIN5,
ATN1, TMEM132A, SYNGR1, TOM1L2, PRKCG, CTNND2, CHD5, RP5-1187M17.10, CNTNAP1, MAPK8IP1, GNB1, AGAP2, PRRT2, PNMA3, RAPGEF4, SULT4A1, SV2A, TNPO2, MEX3A, NYAP1, RPH3A, NACC2, GGT7, MT3, SOHLH1,
NXPH4, KNDC1, TMEM151B, ADORA1, DDN, PIP5K1C, JPH3, SGSM2, NGB, PTMS, SLC25A23, DNAJC5, OLFM1, JPH4, CLSTN1, GDI1, MGAT5B, LMTK3, MTURN, GNAO1, NISCH, MLLT1, TAOK2, LRRC4B, CADM3,
VSNL1, KCNT1, SLC25A22, CHRM1, PPFIA4, ATP2B2, MAP1LC3A, ACAP3, LRP3, KIF5A, AK5, SYN2, BSN, SYNGAP1, ZC3H7B, CA11, SIN3B, B4GALNT4, PDXP, CELF3, STX1B, CASKIN1, TOLLIP, SLC8A2, HIP1R,
SPTAN1, MPPED1, AP2A2, PHYHIP, SEPTIN8, CHN1, RNF208, CLIP3, NCS1, SEZ6L2, RUNDC3A, STX1A, KIFC2, CHST1, DNM1, TTBK1, CPNE6, ENHO, WBP2, PHF24, CLIP2, KLC2, VAMP2, IQSEC3, ZNF358,
SLC6A17, MTSS2, B4GALT2, PI4KA, TEF, HPCA, FAM171A2, PRKAR1B, CTXN1, ATXN7L3, KIAA0513, PSD, CALY, APBB1, UNC5A, TMEM59L, SMARCD3, CTIF, ASPNAT, CPLX1, SLC22A17, PDE2A, AC255361.1, SNPH, KCNH3,
FAIM2, ADAM11, CALM3, FAM219A, RAB3A, RUSC2, APC2, NDRG2, CAMK2B, SNAP25, BRSK1, NEURL4, FBXO2, NAPB, GABBR1, CNIH2, YWHAG, CAMK2N1, NACAD, SCAF1, CACNG7, RIMS3, SLC12A5, NSMF
